GO term: negative regulation of T cell migration
Species: Macaca mulatta
Database: Gene Ontology annotations
Description: Any process that stops, prevents or reduces the frequency, rate or extent of T cell migration.
Identifier: GO:2000405
Synonyms: negative regulation of T lymphocyte migration; negative regulation of T-cell migration; negative regulation of T-lymphocyte migration
Parent terms: is a negative regulation of lymphocyte migration; is a regulation of T cell migration
Regulates: negatively regulates T cell migration
Child terms with annotated genes: negative regulation of T cell extravasation (1)
Aspect: biological process
Evidence codes: IBA biological aspect of ancestor; IEA electronic annotation; ISS sequence or structural similarity

Genes annotated directly (3):
- CD69 (CD69 molecule): involved in, IEA
- APOD (apolipoprotein D): involved in, IEA; ISS
- LRCH1 (leucine rich repeats and calponin homology domain containing 1): involved in, IBA; IEA

Further genes annotated to more specific terms (1):
IL27RA
